Relations of Homo sapiens NCEH1 in curated interaction databases, through Pathway Commons

NCEH1 interacts with ABHD12 (BioGRID) [PMID 33961781]; ALG9 (IntAct/BioGRID) [PMID 28514442, 33961781]; AMIGO1 (IntAct/BioGRID) [PMID 28514442]; ASIC1 (BioGRID) [PMID 33961781]; ATP1A3 (BioGRID) [PMID 33961781]; BTN2A2 (IntAct/BioGRID) [PMID 28514442, 33961781]; C1QL1 (IntAct/BioGRID) [PMID 28514442, 33961781]; CADM4 (BioGRID) [PMID 33961781]; CANT1 (IntAct/BioGRID) [PMID 28514442, 33961781]; CANX (IntAct/BioGRID) [PMID 28514442, 33961781, 35271311]; CCPG1 (IntAct/BioGRID) [PMID 28514442, 33961781]; CD151 (IntAct/BioGRID) [PMID 28514442]; CD1E (IntAct/BioGRID) [PMID 28514442, 33961781]; CFTR (IntAct/BioGRID) [PMID 26618866]; CLEC12B (BioGRID) [PMID 33961781]; CLGN (BioGRID) [PMID 33961781]; CLN6 (BioGRID) [PMID 33961781]; CLPTM1 (BioGRID) [PMID 33961781]; COQ9 (BioGRID) [PMID 27499296]; CYB5B (BioGRID) [PMID 33961781]; DIPK1A (IntAct/BioGRID) [PMID 28514442, 33961781]; DIPK2A (BioGRID) [PMID 33961781]; DOK2 (BioGRID) [PMID 33961781]; EDEM1 (BioGRID) [PMID 33961781]; EIF2AK3 (IntAct/BioGRID) [PMID 28514442, 33961781].
NCEH1 interacts with ENTPD6 (BioGRID) [PMID 33961781]; ERMP1 (BioGRID) [PMID 33961781]; EVI2A (IntAct/BioGRID) [PMID 26186194, 28514442]; EZH2 (BioGRID) [PMID 36517590]; FAM177A1 (IntAct/BioGRID) [PMID 28514442, 33961781]; FAM20C (BioGRID) [PMID 32149426]; GALNT7 (IntAct/BioGRID) [PMID 28514442, 33961781]; GLB1L2 (IntAct/BioGRID) [PMID 28514442, 33961781]; H2AP (BioGRID) [PMID 33961781]; HCST (BioGRID) [PMID 33961781]; HLA-B (BioGRID) [PMID 33961781]; HMOX2 (BioGRID) [PMID 33961781]; HSPA5 (BioGRID) [PMID 33961781]; HYAL2 (IntAct/BioGRID) [PMID 28514442]; IGF2BP1 (BioGRID) [PMID 30581152]; ITGA7 (IntAct/BioGRID) [PMID 28514442, 33961781]; ITPRIP (IntAct/BioGRID) [PMID 28514442, 33961781]; LAMB3 (BioGRID) [PMID 33961781]; LMF2 (IntAct/BioGRID) [PMID 28514442, 33961781]; LRRC3 (IntAct/BioGRID) [PMID 28514442, 33961781]; LYPD3 (IntAct/BioGRID) [PMID 26186194, 28514442, 33961781]; MTFP1 (IntAct/BioGRID) [PMID 28514442, 33961781]; NFXL1 (BioGRID) [PMID 33961781]; NOMO1 (BioGRID) [PMID 33961781]; NPC1 (BioGRID) [PMID 33961781].
NCEH1 interacts with NRN1 (IntAct/BioGRID) [PMID 28514442, 33961781]; NTNG1 (BioGRID) [PMID 33961781]; OS9 (BioGRID) [PMID 33961781]; PGAP1 (IntAct/BioGRID) [PMID 28514442]; POMGNT1 (BioGRID) [PMID 33961781]; POMT1 (IntAct/BioGRID) [PMID 28514442, 33961781]; RNF4 (BioGRID) [PMID 29180619]; RPN2 (BioGRID) [PMID 36168628]; SCARB1 (IntAct/BioGRID) [PMID 28514442, 33961781]; SCGB2A2 (BioGRID) [PMID 33961781]; SEC62 (BioGRID) [PMID 33961781]; SELENON (BioGRID) [PMID 33961781]; SERBP1 (BioGRID) [PMID 33961781]; SGCB (BioGRID) [PMID 33961781]; SGTB (IntAct/BioGRID) [PMID 26496610]; SLC25A33 (BioGRID) [PMID 33961781]; SLC38A10 (BioGRID) [PMID 33961781]; SPX (BioGRID) [PMID 33961781]; ST3GAL6 (IntAct/BioGRID) [PMID 28514442, 33961781]; ST6GALNAC3 (IntAct/BioGRID) [PMID 28514442]; STAM (IntAct/BioGRID) [PMID 28514442, 33961781]; TGOLN2 (BioGRID) [PMID 35696571]; TM9SF2 (BioGRID) [PMID 33961781]; TMEM106B (BioGRID) [PMID 33545068]; TMEM106C (BioGRID) [PMID 33961781].
NCEH1 interacts with TMEM231 (IntAct/BioGRID) [PMID 28514442, 33961781]; TMEM38A (IntAct/BioGRID) [PMID 26186194, 28514442, 33961781]; TMTC3 (IntAct/BioGRID) [PMID 28514442, 33961781]; TNFRSF10C (BioGRID) [PMID 33961781]; TRIM67 (BioGRID) [PMID 36215168]; UGT3A2 (IntAct/BioGRID) [PMID 28514442, 33961781]; UGT8 (IntAct/BioGRID) [PMID 28514442, 33961781]; UQCC3 (BioGRID) [PMID 33961781]; ZDHHC5 (IntAct) [PMID 31402609]; ZNRF1 (IntAct/BioGRID) [PMID 26186194, 28514442]; ZRANB1 (BioGRID) [PMID 35944360].